Organism: Candida albicans SC5314
Source: Candida Genome Database phenotype annotations

Genes whose perturbation gives this phenotype (2):
- CPH1 (homeodomain family transcription factor): null, homozygous diploid, classical genetics, 37 degrees C in Spider medium with gentle shaking, formation of mating projections are absent PMID:23637598
- STE2 (alpha-factor pheromone receptor): null, homozygous diploid, classical genetics, 37 degrees C in Spider medium with gentle shakingS, formation of mating projections are absent PMID:23637598

Phenotype: mating projection morphology: abnormal
The outward appearance or shape of the mating projection.
